Organism: Homo sapiens
Source: GenCC gene-disease validity submissions

Genes (1):
- RAB39B (RAB39B, member RAS oncogene family): moderate (x-linked, Ambry Genetics); definitive (x-linked, G2P) PMID:11050621 PMID:20159109; strong (x-linked, PanelApp Australia) PMID:20159109 PMID:25434005

Disease: intellectual developmental disorder, X-linked 72
Identifier: MONDO:0010289
